# phosphorylase kinase activity

Organism: Mus musculus
Source: Gene Ontology annotations
Aspect: molecular function
Evidence codes: IBA biological aspect of ancestor; IEA electronic annotation; IMP mutant phenotype; ISO sequence orthology; ISS sequence or structural similarity

Catalysis of the reaction: 4 ATP + 2 phosphorylase b = 4 ADP + phosphorylase a.

Genes annotated directly (2):
- Phkg1 (phosphorylase kinase gamma 1): enables, IMP PMID:28725458; IEA; IBA; ISO
- Phkg2 (phosphorylase kinase, gamma 2 (testis)): enables, IMP PMID:28725458; IMP (part of glycogen catabolic process) PMID:34083142; IMP (part of biological regulation) PMID:34083142; IEA; 3 more

Identifier: GO:0004689
Synonyms: phosphorylase kinase, intrinsic catalyst activity
Parent terms: is a calcium/calmodulin-dependent protein kinase activity
